# intestinal lamina propria mucosa

Organism: Danio rerio
Source: Alliance of Genome Resources curated wild-type expression
Aspect: zebrafish anatomy

Thin layer of loose connective tissue which lies beneath the intestinal  epithelium. The intestinal lamina propria is less complex then the corresponding mammalian tissue.

Genes expressed here (2):
- fgfr2 (fibroblast growth factor receptor 2): (Adult, RNA in situ) PMID:23484013
- comta (catechol-O-methyltransferase a): (Adult, RNA in situ) PMID:28844929

Identifier: ZFA:0005659
Parent terms: is a anatomical entity; is a multi-tissue structure; part of intestinal mucosa
